Organism: Homo sapiens
Source: DGIdb

Targets (7):
- CYP1A2 (cytochrome P450 family 1 subfamily A member 2): DTC
- HSD17B10 (hydroxysteroid 17-beta dehydrogenase 10): DTC
- MAPK11 (mitogen-activated protein kinase 11): TdgClinicalTrial
- MAPK12 (mitogen-activated protein kinase 12): TdgClinicalTrial
- MAPK13 (mitogen-activated protein kinase 13): TdgClinicalTrial
- MAPK14 (mitogen-activated protein kinase 14): TdgClinicalTrial
- TGFB1 (transforming growth factor beta 1): NCI, TTD

Compound: PIRFENIDONE
